Organism: Mus musculus
Source: miEAA, GO Annotations indirect mature

microRNAs (2):
mmu-miR-199a-5p, mmu-miR-425-5p

microRNA set: cyclin B1-CDK1 complex (GO:0097125)
